microRNA set: GO0016064 immunoglobulin mediated immune response
Species: Mus musculus
Database: miEAA, miRWalk GO mature

microRNAs (1):
mmu-miR-155-5p
